Organism: Schizosaccharomyces pombe
Source: Gene Ontology annotations
Aspect: cellular component
Evidence codes: IBA biological aspect of ancestor

Genes annotated directly (3):
- prs1 (proline--tRNA (Pro) ligase Prs1): part of, IBA
- rar1 (methionine--tRNA (Met) ligase Rar1): part of, IBA
- drs1 (aspartate--tRNA (Asp) ligase Drs1): part of, IBA

GO term: aminoacyl-tRNA synthetase multienzyme complex
A multienzyme complex found in all multicellular eukaryotes composed of eight proteins with aminoacyl-tRNA synthetase activities (abbreviated as: ArgRS, AspRS, GluProRS, GlnRS, IleRS, LeuRS, LysRS, MetRS where RS is the enzyme, preceded by the amino acid it uses as a substrate) as well as three non-synthetase proteins (p43, p38, and p18) with diverse functions. Several of these subunits are known dimers, so the total polypeptide count in the multisynthetase complex is at least fifteen. All of the enzymes in this assembly catalyze the same reaction, the covalent attachment of an amino acid to either the 2'- or 3'-hydroxyl of the 3'-terminal adenosine of tRNA, but using different substrates.
Identifier: GO:0017101
Synonyms: aminoacyl-tRNA synthetase complex; multisynthetase complex
Parent terms: is a intracellular protein-containing complex; is a catalytic complex
